Organism: Homo sapiens
Source: Gene Ontology annotations
Aspect: molecular function
Evidence codes: EXP inferred from experiment; IBA biological aspect of ancestor; IDA direct assay; IEA electronic annotation; IMP mutant phenotype; TAS traceable author statement

Genes annotated directly (7):
- ACER1 (alkaline ceramidase 1): enables, IDA PMID:17713573; IMP PMID:20207939; IDA PMID:20628055; TAS; 2 more
- ACER2 (alkaline ceramidase 2): enables, IDA PMID:16940153; IDA PMID:20089856; IMP PMID:20207939; IDA PMID:20628055; 3 more
- ACER3 (alkaline ceramidase 3): enables, IDA PMID:11356846; IDA PMID:20068046; IMP PMID:20207939; IMP PMID:26792856; 3 more
- ASAH1: enables, IMP PMID:10610716; IDA PMID:11451951; IDA (part of sphingomyelin catabolic process; has input N-acylsphingosine; has output fatty acid anion; has output sphingosine(1+)) PMID:11451951; IDA (part of sphingolipid catabolic process; has input N-acylsphingosine; has output sphingosine(1+)) PMID:11451951; 11 more
- ASAH2: enables, IMP PMID:10781606; IMP PMID:11278489; IMP PMID:15946935; EXP PMID:16061940; 7 more
- ASAH2B: enables, IEA
- NAAA (N-acylethanolamine acid amidase): enables, IDA PMID:15655246; IEA

GO term: N-acylsphingosine amidohydrolase activity
Catalysis of the reaction: an N-acylsphing-4-enine + H2O = a fatty acid + sphing-4-enine.
Identifier: GO:0017040
Parent terms: is a hydrolase activity, acting on carbon-nitrogen (but not peptide) bonds, in linear amides
